# Alcohol intake vs previous 10 years 1628

Organism: Homo sapiens
Source: Enrichr library UK Biobank GWAS v1
Set type: genes mapped to variants associated with a trait
Resource: https://www.ukbiobank.ac.uk/tag/gwas/

Genes (15):
- IP6K1 (inositol hexakisphosphate kinase 1)
- ADH1B (alcohol dehydrogenase 1B (class I), beta polypeptide)
- KLB (klotho beta)
- EIF4E (eukaryotic translation initiation factor 4E)
- UNCX (UNC homeobox)
- NEGR1 (neuronal growth regulator 1)
- HIBADH (3-hydroxyisobutyrate dehydrogenase)
- PLEKHN1 (pleckstrin homology domain containing N1)
- ELAVL2 (ELAV like RNA binding protein 2)
- RBM6 (RNA binding motif protein 6)
- HNRNPA1 (heterogeneous nuclear ribonucleoprotein A1)
- CLU (clusterin)
- AGRN (agrin)
- TMEM182 (transmembrane protein 182)
- PTPRF (protein tyrosine phosphatase receptor type F)
